positive regulation of adenylate cyclase-inhibiting dopamine receptor signaling pathway
Homo sapiens, Gene Ontology annotations

Any process that activates or increases the frequency, rate or extent of adenylate cyclase-inhibiting dopamine receptor signaling pathway.

Identifier: GO:1904992
Synonyms: positive regulation of dopamine receptor, adenylate cyclase inhibiting pathway; positive regulation of dopamine receptor, adenylyl cyclase inhibiting pathway; positive regulation of inhibition of adenylate cyclase activity by dopamine receptor signalling pathway; up regulation of adenylate cyclase-inhibiting dopamine receptor signaling pathway; up regulation of dopamine receptor, adenylate cyclase inhibiting pathway; up regulation of dopamine receptor, adenylyl cyclase inhibiting pathway
Parent terms: is a positive regulation of dopamine receptor signaling pathway; is a regulation of adenylate cyclase-inhibiting dopamine receptor signaling pathway
Regulates: positively regulates adenylate cyclase-inhibiting dopamine receptor signaling pathway
Aspect: biological process
Evidence codes: IGI genetic interaction

Genes annotated directly (1):
- PRMT5 (protein arginine methyltransferase 5): involved in, IGI with DRD2 PMID:26554819
